# SRF_MCF-7_hg19_2

Organism: Homo sapiens
Source: Harmonizome dataset ENCODE Transcription Factor Binding Site Profiles
Set type: transcription factor binding site profile
Association: gene-transcription factor binding site profile associations by binding of transcription factor near transcription start site of gene in cell line
Measurement: transcription factor DNA-binding by ChIP-seq

Genes (2093):
TRAF5, THBS1, BBIP1, RANBP2, CMAS, INTS5, TRMT2A, TRIP4, EIF5B, BRD10, KLHL7, ANAPC2, SPINDOC, LARP7, TSEN15, B4GALT7, AP5S1, ZNF277, EMC7, EID1, RASAL2, COQ8A, TBCCD1, MRPL55, RSPH3,
MICOS13, SRBD1, S100PBP, NIF3L1, POLR2K, XPNPEP3, IQGAP1, EIF2D, SNORD35B, HAUS2, SRRM1, SSBP2, CHMP4B, KLHL12, TMEM222, MTMR4, KMT2D, C9orf78, STRADB, BRMS1, OAZ3, SEPHS2, DYNLT2, ZNF721, ZNF251,
ZNF644, SNORA21, TPD52L2, LOC148413, ADAT2, SOST, LENG9, MYL6, RPS20, IFT172, BRWD1-AS1, PCNT, C6orf52, MANSC1, TFG, ZBTB45, ELK4, SRRT, RNF166, NME1-NME2, ZNF668, FAM227B, PVR, FAF1, SPACA9,
TTC21A, MAPK7, KDM4C, ST3GAL1, RFESD, PGBD4, FZD2, CARF, CCDC124, PLEKHA7, MTBP, C2CD5, BTRC, RND3, SNRPE, C9orf163, NR1H2, UQCC6, TMEM128, N4BP1, POLA1, TMED2, CCNK, ABCE1, DCLRE1B,
RPS7, MIR3913-2, RAB5B, IRGQ, ZNF696, GLUD2, CAPN2, KCTD5, RPS25, TIMMDC1, PSMD5, LCMT1, JUNB, ERBIN, NHLRC3, DCAF10, DUSP2, VAMP3, ATR, OSGIN2, EGR4, LOC100289361, APMAP, CTNS, RPL32,
FAN1, INO80D, NR2F6, RPL29, DUS4L, COPS2, TNPO3, TBP, DPM1, KLHL42, RUVBL1, SLC9B1, ZBTB5, GATAD1, LOC645513, BLOC1S5, TMEM43, FGD6, SEPTIN7P2, FBXL13, CTC1, PIGF, DHPS, DOCK4, RBM39,
APH1A, PRUNE2, C1D, UTP15, MED19, TMEM127, UPF2, MNT, DZANK1, WASHC5, LIAS, PHF20L1, SUN2, SNRPA1, SMG9, DCUN1D5, CEACAM21, PRORP, BLOC1S5-TXNDC5, SLC35E1, JMJD8, PFKM, UVRAG, CCAR2, LOC100506469,
PHF23, MRPL3, EXD3, CAPZA2, ZNF26, C11orf68, MIR4638, ARFRP1, SLIRP, ZNF268, WWTR1-AS1, GPKOW, CAP1, PUS10, RPS2, BTBD1, FAM91A1, NSA2, MZT2B, NUP42, ACYP2, ZNF497, CCDC174, LOC100506083, SEPTIN2,
IRF3, SERTAD3, TMEM208, KLHL21, RAD17, MRPL21, RAF1, SCAND1, FOS, DHX38, PRDM7, AP1G1, GNAO1-AS1, MED6, MRPL49, URB2, ZNF575, RRAS, RPS11, DNAAF19, PDCL3, SART1, AGPAT1, NAA40, SHOC2,
AP3S2, DHRS1, ANKRD40, AP2B1, TBCK, DORIP1, YWHAZ, NDUFS1, DNAJC14, KBTBD2, SSR3, USP30, TMEM198B, NFXL1, TMEM167B, C12orf57, ADAT1, CALR3, PTPN6, CPAP, THEM4, ZFAS1, DIAPH1, FBXO7, PPIL4,
LYSET, DDOST, PRR14, SKIC8, MGRN1, LYRM7, MCM4, RBM42, H2BC11, GOLGA5, IPO13, CRK, FBXO34, EMC9, STK11IP, METTL25, CTDNEP1, IDH3B, CAPN13, PRKAB2, NME1, CPSF1, HNRNPUL2, ICA1L, LOC646626,
APTX, PEX1, TRMT5, RNF139, C14orf119, PEX14, MORN1, XRRA1, NIPA2, MIR4665, RBM48, TRAPPC10, TWF1, ZC3H13, RPS24, SLC44A1, AARSD1, DEPTOR, RAC1, KDELR2, EBF2, RPS27, SLC35B4, SRRD, CACUL1,
VMA12, MORC2, ACSF3, ARHGAP1, MIS18BP1, DDX31, CDC123, TTC1, CEP120, ACTR1B, PCOLCE2, OPA1, SDE2, PLK3, PET117, COX5B, NOL10, RSPH1, DARS2, WDR12, TSLIG2, DNAJA1, SNX17, ZBTB26, FAM149B1,
MCM7, TSHZ1, RHPN1-AS1, ABT1, SHB, RRP1, NOBOX, TBCC, SNRNP40, EIF3H, ITSN1, ACTMAP, VGF, DSTYK, PDCD5, CCPG1, STK36, UTP3, HNRNPR, RNPS1, ZNF585B, KNSTRN, ATG7, HPS4, UBALD1,
BOD1L1, CMC1, ZNF227, FAM177A1, EDC3, SOCS1, UBXN7, H2AC11, SPOPL, NOL11, GTF2H3, SNORD49A, RANBP9, RPS15A, FBXO45, TASOR2, TSSC4, SF3B5, DIABLO, ZNF350, TRAP1, DPP9, ATF7IP, MEGF8, MAPKAPK2,
EEF1AKMT3, GRPEL2, FBXL19, PSMA6, GLRX5, CIMAP3, MARK2, MAZ, SNHG7, KLF7, ZNFX1, POLDIP2, NOL6, TOMM6, SNRNP27, PRKDC, RNF5P1, RAD54L, PSMB2, ZNF337, SNORA52, RNF44, ZNF252P-AS1, ZNF646, TMEM230,
SSNA1, MRPS17, SVIL, NUFIP1, EFCAB14, HBS1L, RTEL1-TNFRSF6B, TSHZ3, FAU, ZNF547, CFAP410, XPOT, TERF2IP, DPY19L4, LRP12, ZER1, ELL, TRAPPC4, SUPV3L1, IFT56, ZNF76, ZC3H3, DHX37, CLTA, MIR3913-1,
UBTD1, ZC3H15, NUP214, MZT2A, MIR1470, SOCS4, PRIMPOL, PAK1IP1, DCAF1, TPI1P2, ORMDL3, FANCC, DPP8, MPV17L2, RRP1B, DBF4, ZBTB4, PNN, GLOD4, LRRC47, RIF1, RTEL1, VPS36, ZNF283, MADD,
TMBIM4, SP1, UCKL1, SART3, EIF2B4, TMEM25, CETN2, SNAI1, SNF8, BOK, CHCHD2, NAF1, SNHG29, SBDSP1, SPAG8, MARCHF5, PIGU, KAT8, CDK11A, SQLE, CCNC, H3C1, METTL23, COL23A1, CCT6B,
SNIP1, EIF2B1, HNRNPA1L2, GBE1, METTL13, ERLIN2, PTGES2, EXOSC4, SCAF1, LOC100507250, JMJD4, SLC61A1, GMEB2, SETD3, DNAJB12, PABIR1, LAMC2, KIF2A, RAB1B, FRG1BP, PIKFYVE, ZSCAN25, LOC100289230, TMEM179B, FBH1,
AAMP, LACTB, URM1, VIRMA, CCDC97, RAB8A, RCE1, ACO2, TUT7, BROX, CCNA2, NR2C2, NFIL3, PPWD1, KBTBD4, ZNHIT2, MED27, IRF2BP2, IL17D, TRMT6, SAMD10, ALKBH1, RAET1K, NOP9, PHLDA2,
EXTL2, SYNCRIP, CDKN3, CEP57, SMG7-AS1, CEP104, ZNF23, EIF3F, CEP70, TSLIG3A, PPAN-P2RY11, LMF2, ABCB10, CALM3, MIR636, PARP1, EIF6, ELOC, RPS28, EEF1AKMT1, BRWD1, RER1, FBXL19-AS1, CDK11B, ZNF614,
ENTPD7, C8G, PNKP, ESRP2, WDR74, CLEC16A, CSNK1G1, ZSWIM6, TAF5, BPGM, STEEP1, COMMD2, ZNF706, ARPC4-TTLL3, SLC35F5, GTF2E1, ZNF408, TMEM11, ATF2, COX7A2, CLPTM1L, CCDC59, CDK12, MIR3153, MTMR14,
PET100, DCAF5, WAC, ZNF652, MYH9, VCL, CIDECP1, DEGS1, NDUFA11, HAT1, RBM28, KRR1, NKAP, BYSL, GOLGA1, LOC652276, POC1B, VPS28, DNAJC25, TMEM106B, ZCCHC9, TRIM41, GPR158, E2F3, FEM1A,
ZNF219, THUMPD3, ICE1, BET1, MICU2, TRMT10A, UBQLN1, TLE4, WDR47, DPH1, LOC100507564, CHCHD4, IMMT, MTTP, SNAPC4, ZFYVE21, ZNF841, PPP1R12B, TMEM184C, FAM161B, SNHG5, PCNX3, GPAM, AOPEP, ANKRD39,
RSRC1, GSK3B, ZNF461, QTRT2, RAP2B, SPAG7, TPM2, STKLD1, FCSK, LMAN2, PRDM4, OAS3, RNH1, ATG16L1, COG5, HYOU1, NDOR1, TYW1, EPCAM, ORC2, SRSF4, PSD, ACOX3, SLC1A5, SNRPB,
CCDC57, STX16-NPEPL1, LOC100272217, MED25, SUPT4H1, DIPK2A, EHD1, MTHFR, MIR1281, UBFD1, MECR, BANF1, CSTF2T, ARHGEF26-AS1, GIN1, KIAA0753, HEATR5A, KANSL3, MIR3656, MED15, MRM2, PGD, RMND1, GCC1, FAF2,
YTHDF1, TTLL5, CACTIN, ZNF367, ARNT, LOC100507373, NDUFA10, TENT5B, SLC35A4, REV3L, COX19, MRRF, PTMA, SIX2, SIKE1, CAP2, ZNF224, RPLP2, WWP1, CAPN10, PDE8A, DDX55, PIAS3, GRK6, PEX16,
TMEM167A, SERPINH1, RMND5B, RNF7, SEMA3G, SPATA7, SEC13, CRTC2, SND1, JRK, KAT6A, LYSMD3, PFN1, NPM3, NUDCD1, NDUFS5, NUP107, CTNNBIP1, MPDU1, VAMP4, NTAN1, NRDC, SP140L, SRF, INO80B-WBP1,
NANP, KCNJ11, TMX2-CTNND1, MTERF1, RPL18, ESRP1, WRNIP1, RPS3, KARS1, CCDC6, NHP2, CGGBP1, FLNA, DGKH, SLX9, CTDP1, KLF13, MCTS1, ATP6V1G1, SLC39A13, INPP5K, SPATA2L, ADAR, B4GALT1, FOXN2,
AGK, TUFT1, ADSS2, AHCTF1, TRAPPC12, TUBGCP6, SLC25A53, PA2G4, GTPBP10, ZNF584, ZNF133, PLEKHA1, WDR75, COQ7, ALS2, ZSWIM4, APBB3, LDB3, BMS1, NCAPH2, RPS19, RAB11B, CCNT2, CACFD1, KIAA0825,
MIR933, MIR3150B, TPM1, TFIP11, PHB2, POC1B-GALNT4, TIGD6, ZNF165, PLAA, ZNF653, LOC150776, SENP5, METTL14, SLC39A3, UMPS, PPP1R8, HSPA12A, FANCM, GSK3A, FASTKD1, EDC4, INTS12, HOXA5, SPAST, USP8,
KLC4, EIF1AD, HMOX2, LAMTOR5, CBLL1, MXD1, CCT2, NGDN, TSLIG3B, ZNF805, NVL, RBSN, RNF115, SLC30A7, SNORA7A, NUF2, AIRIM, CENPW, MRPL16, TRUB2, RPL21P28, ODAD3, SAP30BP, SLC35B1, VEZT,
ASB16-AS1, PTCD1, CCDC85C, MOB4, NFKBIB, ZC3H6, MFN2, BCL2L12, STX10, BCL2L2, AVPI1, NDUFAB1, GTF2H1, NOXA1, SNORA64, LOC728613, PPP2R3C, GALK2, SLF1, PPDPF, KYAT1, TIMP3, ATXN1, TSPAN17, GTF3C4,
PEX13, CENPBD1P, CEP350, AMN1, RAB30, ABCF2, EIF2B3, TBC1D14, ZNF778, MUL1, PARP16, BAP1, DNM2, FKBPL, FAM20B, SERPINI1, MBTPS2, P4HB, RNF8, CDKN2D, CDKN1B, GABARAPL2, OCEL1, NSMCE2, STOML1,
HEXD, SPTLC1, INTS14, ZNF775, MAP3K13, MRPL24, FANCD2, ODAD1, MTRES1, KIF20A, NTAQ1, LOC100507217, GFM2, HNRNPL, RACK1, RSF1, FERMT2, EMC4, COX6A1, MAGED1, AREL1, MAGEF1, UBXN4, DMTF1, RPS6KB2,
PHLDA1, PEX10, HIPK2, ENTPD5, AASDH, ZFPL1, UQCRFS1, OTUD7B, PDGFA, ENY2, VMAC, STX4, UBE3B, LAMTOR4, ALKBH5, PPP6R1, PSMB1, CYP20A1, TBL3, RMDN1, ASPA, HOMER1, DUSP5, PPP1R35, PEF1,
RSL1D1, UBE2M, FMC1, FRS2, RPL22, SELENOK, VPS45, LOC100505782, RECQL5, RPL6, KCTD11, TAF3, PSMD2, EARS2, SRGAP1, OARD1, DLD, PRRG2, MLEC, SCAND2P, VPS72, WDR31, XAB2, WFDC3, REXO4,
CKS2, ZCRB1, BANP, MRPL2, CCNT1, RAB24, DNAJB11, CTU2, C19orf48P, CDADC1, KDSR, WDR11, CENPL, WDR4, ADPGK, ISCU, SETD5, DEPP1, MIR4489, HIKESHI, XRCC3, MED18, CTNNB1, GRB2, PPIL3,
RAPGEF6, FBXW2, MIR4453HG, OXNAD1, THOC1, ANKRD16, CHD6, WHAMM, PDLIM5, WDR36, C2orf76, TERC, HAUS5, HTATSF1, ISY1, GPHN, UBA52, AKIRIN2, MED9, CDCA5, PUM1, NDUFV1, UBR2, NUBPL, OPN3,
ZNF839, MAP3K7, CNBP, NUBP2, RLF, SHARPIN, COPS4, TPT1, CDK5, PIK3R4, LOC100270746, TATDN2, YIPF2, SCARNA13, NDUFS3, SECISBP2, TSEN54, AURKAIP1, SAXO6, MED24, C21orf58, TEDC1, YIPF5, RPS15, ATG3,
TMUB2, GLB1L, NUP153, DRG2, MED23, ATG5, HIGD1A, ZRANB2, EIF3D, VPS9D1, SINHCAF, DNTTIP1, CYP46A1, C18ORF21, TRMT1, SLC4A2, TBC1D10B, BBS1, POR, KBTBD7, TUBB4B, CHLSN, RABL3, VKORC1, MIR4426,
MMS19, TOLLIP, RBM6, ZCCHC3, ZNF764, PTGR3, PDE7A, UBL3, SLC17A5, CREB1, HDAC6, COG3, LANCL2, ACTB, RNF167, RNU11, ITFG2, MBD1, MACC1, TSPAN9, ZNF282, DNAJC25-GNG10, DNAJC30, MAP3K11, MAPKAPK5,
PSMD3, CFL1, AIMP1, ODF2, E2F8, MYO1E, SPRR2C, RALY, PPP4R3A, FTSJ1, SNRPA, RGS5, FAM76B, MIGA2, LOC100287042, RPL23, DMAP1, SNORD60, SSBP1, ZFP36, ACTN4, KIF21A, BARD1, POLR2A, ARF6,
LIPT2, OGDH, SURF6, FOXH1, BBOF1, MEIS1, LARS1, NUP133, XRN2, H2AC20, SLC38A6, SMG8, CINP, CCNQ, PSKH1, PRPF19, MAN2C1, IPO4, DYNC2I1, LAS1L, HIGD2A, PCNP, TNRC6A, THUMPD1, GTF3C2,
TRIM52, RTF2, RPL26, RAB27A, EPN1, CAND1, SHMT1, TSLIG3C, EIF5, GALE, BUD23, DESI2, TPM3, LYRM1, LPP, DDAH1, ACTR3, SNORD12C, CS, RBPJ, NEU1, NAPA, OSBPL2, UGDH, STAG1,
FOXA1, FKBP3, DTWD1, CRYZL1, H3-3B, ACP6, HELQ, GHITM, MEGF9, MAD1L1, SETDB1, CAMTA2, WARS1, RAB1A, ARPC5, MTIF2, PCBD2, AAR2, CASP3, GADD45G, JPT1, METTL9, ASB7, HTRA2, TUFM,
SLC43A1, ASXL2, ITGB6, EXOC2, SGF29, TIMM29, DFFB, MFSD11, CSTF1, RPIA, DAPK3, DSCAM-AS1, PDCD6, AFTPH, PRC1, ZNF444, WIPI1, ALG10B, SEC16A, RNF151, ZFYVE26, MIIP, ECD, USP42, LUC7L2,
LMBR1, PIGG, KPTN, MRPL4, EIF2B2, ARMC10, PSMC2, RAD18, C8orf76, MALSU1, MMUT, WDR24, SREK1, KAT5, C1orf35, POLG, SIRT2, CARM1, RIMOC1, C1QTNF6, NUDT5, CCT8, WDR53, SLC35A5, TXNDC9,
ALYREF, ZNF425, FCF1, GM2A, CNOT7, SLC33A1, TAF9, H2BC21, MED20, LENG8, PRMT3, AFG3L1P, RFC1, GPATCH4, POLR1F, TRMT44, TRAPPC2, MIR4453, TYW5, CCDC191, GPCPD1, PDCD11, RNF141, MOAP1, PFKFB3,
IRAG1-AS1, MTCH1, LSM3, MIR153-1, ZC3HC1, MITD1, MRPS23, DRAP1, IST1, CMTR1, STAT2, RPPH1, SPHK2, NCAPG2, GSTCD, LOC100131691, ERG28, ZFYVE1, SLC2A4, NRAS, TEP1, UTP14A, ZFYVE28, RALGAPA2, MOB3C,
ZMPSTE24, SLC25A40, INPP5A, WIZ, MIR3150A, RRP15, DUS1L, ZBTB7B, ATAD3B, ETF1, SNORD15A, SIX4, CHMP1B, ARPC4, HMGXB3, APRT, ANXA3, NDUFA7, HSF1, AUP1, ARID3B, TNS4, GDAP1, MIR4505, FBXW7,
MAPK1IP1L, MINDY2, NUDT1, RAE1, SNORD49B, FRA10AC1, LIN54, CIAO1, FLJ44511, COX8A, DUSP10, RBM19, UBE4A, ABRACL, RMDN3, WDR45B, UBAP2, RPS16, GNAI2, TXNL4B, FDXACB1, PSME3, PHF5A, ZNF569, FLJ42351,
DPH3, RCN2, CCDC12, HDHD5-AS1, MRPL13, TIMCC, MRPL48, TDH, SAE1, RIT1, RELB, BCL2L2-PABPN1, TARS2, TADA3, DNTTIP2, IPO11, DUS2, GOLM2, RBM17, BRF2, TPRKB, PEMT, ZBTB25, SRP19, SERP1,
GATC, DHDDS, FOSB, SMPD4, TRMT10C, TMEM79, BRD3OS, RPL9, PLOD1, TAB3, NOC4L, DCTN5, EMC3, PKNOX1, NACC1, MCM8, HSF2BP, ZNF460, LRRC57, MRPS10, CLHC1, ARRDC2, CENPK, ATF4, DGAT1,
ANAPC11, POMT1, ZBTB1, RSAD1, SUCLG1, JMJD6, ZNF576, PFKFB4, RNASEH1, NOLC1, MRPS15, RANBP6, CDC25C, ZSCAN31, MIB2, ACAP2, ZNF180, GTF2A1, ACIN1, INTS4, SLC25A3, SNRPB2, TMEM134, EFTUD2, MRPL1,
LMCD1, BOK-AS1, ALG10, OTUD5, LRRC8A, FAM222A, BDP1, FDXR, RPS8, VCPKMT, TTC9C, PPHLN1, NAT10, ARHGEF26, METTL4, CNOT1, RNF25, LSM14B, ERCC4, GINS3, ZC3H18, C1orf159, TUSC3, CCNB1IP1, SNORD105,
MYC, AURKA, GEN1, SMARCAD1, FBXO43, TRIAP1, AGO3, MTIF3, MIS12, STK16, COX20, PLEKHF2, ASF1B, SURF4, SNORA17A, MRPS35, RPS6, MAP3K14, OGG1, FUBP3, CLCN6, MRPL58, CCDC163, ATRIP, LMAN2L,
TACO1, GSPT1, MMGT1, BOD1, KDM3A, HSPB1, RPL8, PFAS, SNORA78, IREB2, BCL10, GDI2, MORF4L1, DCTN6, NOSIP, PLA2G15, FAM151B, ZNF7, CAAP1, PTER, PARP2, GADD45A, PIGO, DERL2, HNRNPUL1,
TEX13A, DRC8, FBXL18, RPS27A, NUP58, ISG15, HNRNPF, KLHL23, ATP9B, ZNF570, RPL21, WASL, ATXN1L, MTHFSD, PNKD, IER3, GNB2, MOCS3, MCUR1, TYW1B, TAF11, PARN, MTFR2, HNRNPUL2-BSCL2, RAD51AP2,
THAP4, YJU2B, SHPK, DNAJA3, TPR, RRM1, RPL24, NFE2L2, COMMD5, IER2, KLHL20, ZNRD2, MRPL45P2, MIR4657, TRMT61B, ERV3-1, KCTD10, SLC20A1, HNRNPA3, DNAL4, TCEA1, CTNND1, RPL10, TMEM39A, RPS26,
ERMARD, STRN, ZNF398, NCBP3, FBXW5, TEX2, PDSS2, CYREN, OGFOD3, INO80, C1GALT1C1, EMG1, OTUD6B, RPRD1B, BSCL2, DGCR6, PPP1R37, CCT4, YARS1, ZNF331, C3orf38, TOP3A, GTF3C3, DCTN2, FLJ30679,
HDGF, ATP5MK, ECH1, TRAF3IP2-AS1, EPB41L4A-AS1, HMGXB4, CTDSP1, UFL1, DET1, FAM3A, MRPL39, RBBP5, ZNF155, MIR425, RSU1, TRAK2, KIF16B, COQ2, FASTKD4, TOR1AIP1, RUNDC1, MTM1, TOP1MT, FOSL1, UBE2T,
MAPKBP1, SNHG9, ZNF830, MIR4434, SAMD4B, LSMEM1, ZNF304, PARP3, LINC01011, PTGER4, GORASP1, NXT1, KCTD16, ARC, SRPRA, XPC, ARMH3, ESS2, PRKRIP1, HPF1, C6orf62, NFYA, OST4, RRS1, SENP3-EIF4A1,
DDX18, SVOP, MIR638, CENPQ, DDX23, UBP1, AK8, RECQL4, THAP5, INTS1, AP4M1, ZNF263, VPS37A, H2AC8, SKIC3, H2AC21, TNRC6B, SF1, EIF2AK3, LSG1, MAP3K10, TSPAN2, SNORD50B, COPS7A, ING4,
NUMBL, SNORD55, CPT2, PHKG2, MAGOH, USPL1, NOP16, TMX2, INO80B, INTS9, SLC35C1, DNAJB9, MRPS31, AQR, CDC23, DNAH7, AAMDC, ADO, MAPK14, SLC27A3, RAB11A, SSU72, SCAI, EIF4G2, GEMIN7,
ZNF252P, ZGRF1, WDR1, TRUB1, ZFAND2B, LOC100288069, INPPL1, PPM1B, ZNF579, SENP1, SAR1A, GRN, FKBP2, PDCD10, NR4A2, PLPPR2, SERPINA5, TFPT, RARS1, MTOR, MAF1, PPP1R15B, SSR4P1, TUG1, PEX3,
SPSB3, U2AF1, TSR2, ANKRD17, CALM1, UBR4, GUK1, VPS25, TMED10, RRP9, DPY19L3, PPP2R3B, SLC25A46, DCPH1, KLC1, AP1M1, LOC728739, LINC00273, POP4, AIDA, U2SURP, SLC38A9, MAPKAPK5-AS1, TMEM41A, PTPN11,
GLRX3, STX18, VPS13D, PITPNA, EMSY, CNN2, H2BC17, MIR193B, MRM3, DHX15, KLHDC10, ACAD9, HACD1, DALRD3, VPS37C, ZNF74, TTI1, SNORA13, ZFAND2A, MUS81, MRPL34, TRAPPC2B, BRD8, CEP57L1, MBNL1,
DHX33, ANKRA2, IFT46, RB1CC1, MAGOHB, SEC11A, GALNT4, CASKIN2, PRPF6, PARS2, PDLIM7, TMEM237, POLR3C, SNORD12B, NSDHL, RPP14, ZNF2, SBDS, COX16, CLASP1, ATRX, CYBC1, GBP2, KATNB1, DYNLT2B,
CYP4Z2P, ZNF140, HIRA, DCUN1D3, DXO, TXNDC17, SNHG10, MLST8, VAPB, NMRAL1, MIR4522, PABPN1, ZNF384, NAXD, LOC644961, NUP155, LATS1, RANBP1, ADARB1, ZNF787, RFX5, ARF4, DDX59, SRFBP1, IGHMBP2,
TAOK3, RPN1, SF3A3, CYSRT1, PSCA, KDM7A, ARL4A, SLC25A11, SMCR8, ZMIZ2, SNORD54, CCDC90B, SPRYD4, LPP-AS2, MAIP1, SPCS2, C8orf33, TPK1, CUL7, ZNF786, GCSH, ZNF846, ZYX, NELFA, RAB8B,
HIPK1, SNX18, TMEM9B, B3GLCT, NAA20, KRAS, RAB3C, KLHDC4, TMEM106C, SNORD46, METTL1, CCDC9, MIR3678, ANKS1A, POLR2D, MROH8, VIL1, NSFL1C, KMT5C, ELP5, EEF1B2, SNAP47, MIR4515, FOXO1, MAML1,
PSTK, NDUFAF1, PSEN1, XRCC4, ZNF548, GCAT, SF3B6, ILF3, LOC100505658, SIX5, E4F1, RAB11FIP1, MIR191, TOP3B, EBF3, SMG5, SNORD50A, NDC80, C15orf40, SMC6, DCP1B, TYW2, CCDC77, MVB12A, ZNF276,
PPP2R5D, IKZF2, LCORL, ELK1, ANAPC15, POLR3F, YEATS4, SNORD95, PEX12, NPHP1, NUP54, KMT5A, CDK5RAP1, CPPED1, KDM5A, H4C1, WDHD1, SYNJ2, COQ6, DENND1A, GAN, IPPK, ZNF850, PLEKHG2, OPA3,
IFT74, CDCA8, EIPR1, MIR615, DSTN, CFAP251, UEVLD, CNNM3, DBI, MYL12A, HS1BP3, ATG4B, SNORD12, ACTR2, H2BC8, RPN2, ZNF687, LOC100288842, DDX28, GATAD2A, CYB5B, PPAN, EPS8, ARV1, WDR13,
DDX51, RHEB, ISY1-RAB43, ZNF701, MORC3, GLIPR2, MTG2, MMACHC, LINS1, SMG7, VPS4B, OFD1, ZGPAT, B9D1, H2AC17, PDCD7, EPPK1, MKRN2, NEMP1, SENP3, GPALPP1, PSMG4, CLPB, POT1, MRPL44,
SCAF11, HSD11B1L, CAPZB, DDX27, ZNHIT3, MRPS18C, ASB6, TRAF7, MRPL30, CPSF4, RAP2C, SLC25A16, IRF7, PINX1, AP2M1, DIPK1A, TUT1, SESN1, ERCC5, HCG25, FAM32A, PWP1, RPL38, FBXL9P, FBXL15,
POC5, FZD1, UBAC1, SEPTIN7P9, STK4, AP4B1, KDM8, OMA1, RELL1, TICRR, ZNF879, PRELID1, TOPBP1, STX16, RBM18, SDAD1, WSB1, CFAP68, WDR25, PELP1, ODR4, EGR1, TMEM147, PRRT3, SRSF11,
POLD1, MIR4784, SPAG9, LINC01547, TOMM22, TMEM63A, C4orf46, NPAS2, ZNF3, SNRPC, ULBP1, ETFDH, TSN, CCNL2, TMEM203, MDN1, MCL1, TLE3, TCF7, PAEP, COPE, SCD5, COQ4, EGR3, FBXW9,
NDUFB6, BPTF, FOSL2, FOXRED1, TAF5L, RWDD1, PPIG, ZNF410, MRPL40, ADRM1, MIR4651, SZRD1, ZNF25, CWF19L1, ZNF837, ZCCHC17, MIF4GD, PRKCSH, NUMB, RHPN1, HDLBP, COPS8, PUM3, TBC1D12, NT5DC1,
CTCF, SRSF2, PURB, MAPRE1, NCBP2, HPS5, PSMD11, NR4A3, MTRF1L, NDUFAF3, PPIA, ACTG1, NFX1, CRIPT, PHF7, MRPL9, LRRC14, BMS1P4, TMEM175, ULK3, PCF11, MEX3B, RNF168, PRKACB, H4C6,
PROSER1, NDUFA5, CHERP, LDAH, ZFP62, CCDC86, EXOSC9, DDX19A, PRPF31, PPP1R12A, MTERF4, HNRNPD, CWC25, MRPL12, USP16, MOSPD3, DCP1A, MIR4727, USP20, GAK, BOP1, TBXAS1, CBX7, MMADHC, UTP23,
ARSK, ST13, BATF2, TECPR2, TBCE, MINK1, CPEB3, EIF2A, PALB2, SNAPC5, HMBOX1, ANAPC10, LRRC40, C19orf44, DDX49, EP300, TTC13, USP14
